Phenotype: abnormal cell division, large and small daughter cells
Species: Schizosaccharomyces pombe
Database: PomBase single-locus phenotype annotations
Description: A cellular process phenotype observed in the vegetative growth phase of the life cycle in which a cell divides asymmetrically, resulting in the formation of daughter cells that are not the same size.
Identifier: FYPO:0002029
Synonyms: abnormal cell division, large and small daughter cells during vegetative growth
Parent terms: is a abnormal cell division during vegetative growth

Genes whose perturbation gives this phenotype (6):
- dnm1 (dynamin-related GTPase Dnm1): dnm1delta (deletion, microscopy) PMID:36633091
- mid1 (anillin-related medial ring protein Mid1): mid1-366 (amino_acid_mutation, Not assayed or wild type, microscopy) PMID:8834798
- mmb1 (mitochondrial microtubule binder Mmb1): mmb1delta (deletion, microscopy) PMID:36633091
- mto1 (gamma tubulin complex linker Mto1): mto1delta (deletion, microscopy) PMID:15772152; mto1delta (deletion, microscopy) PMID:15004232
- pom1 (DYRK family cell polarity protein kinase Pom1): pom1delta (deletion, microscopy) PMID:36633091
- tea2 (kinesin family plus-end directed microtubule motor Tea2): tea2delta (deletion, microscopy) PMID:36633091
